# estrous cycle

Organism: Bos taurus
Source: Gene Ontology annotations
Aspect: biological process
Evidence codes: ISS sequence or structural similarity

A type of ovulation cycle, which occurs in most mammalian therian females, where the endometrium is resorbed if pregnancy does not occur.

Genes annotated directly (2):
- EGR1 (early growth response 1): involved in, ISS
- PTN (pleiotrophin): involved in, ISS

Identifier: GO:0044849
Parent terms: is a ovulation cycle
